Curated Gene Ontology annotations of one organism
Evidence codes: ISS sequence or structural similarity

mitochondrial inner membrane (cellular component, GO:0005743)
- MT-CO1 (Cytochrome c oxidase subunit 1): located in, ISS
- MT-ND5 (NADH-ubiquinone oxidoreductase chain 5): located in, ISS
- MT-CO3 (Cytochrome c oxidase subunit 3): located in, ISS
- MT-ND3 (NADH-ubiquinone oxidoreductase chain 3): located in, ISS
- MT-CO2 (Cytochrome c oxidase subunit 2): located in, ISS
- MT-ND4L (NADH-ubiquinone oxidoreductase chain 4L): located in, ISS
- MT-ND2 (NADH-ubiquinone oxidoreductase chain 2): located in, ISS
- MT-CYB (Cytochrome b): located in, ISS
- MT-ND6 (NADH-ubiquinone oxidoreductase chain 6): located in, ISS
- MT-ND4 (NADH-ubiquinone oxidoreductase chain 4): located in, ISS

plasma membrane (cellular component, GO:0005886)
- HFE (Hereditary hemochromatosis protein homolog): located in, ISS

proton-transporting ATP synthase complex (cellular component, GO:0045259)
- MT-ATP6 (ATP synthase F(0) complex subunit a): part of, ISS
- MT-ATP8 (ATP synthase protein 8): part of, ISS

respiratory chain complex I (cellular component, GO:0045271)
- MT-ND4L: part of, ISS

respiratory chain complex IV (cellular component, GO:0045277)
- MT-CO1: part of, ISS
- MT-CO3: part of, ISS
- MT-CO2: part of, ISS

mitochondrial electron transport, NADH to ubiquinone (biological process, GO:0006120)
- MT-ND5: involved in, ISS
- MT-ND3: involved in, ISS
- MT-ND2: involved in, ISS
- MT-ND6: involved in, ISS
- MT-ND4: involved in, ISS

mitochondrial respiratory chain complex I assembly (biological process, GO:0032981)
- MT-ND5: involved in, ISS
- MT-ND2: involved in, ISS
- MT-ND6: involved in, ISS
- MT-ND4: involved in, ISS

proton motive force-driven ATP synthesis (biological process, GO:0015986)
- MT-ATP6: involved in, ISS

proton transmembrane transport (biological process, GO:1902600)
- MT-ATP6: involved in, ISS

respiratory chain complex IV assembly (biological process, GO:0008535)
- MT-CO3: involved in, ISS

NADH dehydrogenase (ubiquinone) activity (molecular function, GO:0008137)
- MT-ND5: enables, ISS
- MT-ND3: enables, ISS
- MT-ND4L: enables, ISS
- MT-ND2: enables, ISS
- MT-ND6: enables, ISS
- MT-ND4: enables, ISS

cytochrome-c oxidase activity (molecular function, GO:0004129)
- MT-CO1: enables, ISS; contributes to, ISS
- MT-CO3: enables, ISS
- MT-CO2: enables, ISS; contributes to, ISS

proton channel activity (molecular function, GO:0015252)
- MT-ATP6: enables, ISS

Organism: Rhinoceros unicornis
